GO term: primary ureteric bud growth
Species: Rattus norvegicus
Database: Gene Ontology annotations
Description: The process in which the primary ureteric bud grows along its axis dorsally toward the metanephric blastema.
Identifier: GO:0060682
Parent terms: is a developmental growth involved in morphogenesis; part of ureteric bud elongation
Aspect: biological process
Evidence codes: ISO sequence orthology

Genes annotated directly (1):
- Lzts2 (leucine zipper tumor suppressor 2): acts upstream of or within, ISO
